Organism: Homo sapiens
Source: Harmonizome dataset CTD Gene-Chemical Interactions
Set type: chemical
Association: gene-chemical associations by manual literature curation
Measurement: association by literature curation

Genes (16):
SLC13A2, CASP3, TF, TRPV1, TERT, MUC5AC, KLK5, BAX, BCL2, CASP12, GLUD1, BCL2L1, ACO2, PFKM, VEGFA, CDKN1A

Set: Citric Acid
A tricarboxylic acid that is propane-1,2,3-tricarboxylic acid bearing a hydroxy substituent at position 2. It is an important metabolite in the pathway of all aerobic organisms. (Chemical Entities of Biological Interest Ontology, CHEBI_30769)
Link: http://ctdbase.org/detail.go?type=chem&acc=D019343
